GO term: U2-type spliceosomal complex
Species: Aspergillus nidulans FGSC A4
Database: Gene Ontology annotations
Description: Any spliceosomal complex that forms during the splicing of a messenger RNA primary transcript to excise an intron that has canonical consensus sequences near the 5' and 3' ends.
Identifier: GO:0005684
Synonyms: major (U2-type) spliceosomal complex; major spliceosomal complex
Parent terms: is a spliceosomal complex
Child terms with annotated genes: commitment complex (8); U2-type prespliceosome (18); U2-type catalytic step 1 spliceosome (6); U2-type catalytic step 2 spliceosome (7); U2-type post-mRNA release spliceosomal complex (3); U2-type post-spliceosomal complex (2)
Aspect: cellular component
Evidence codes: IBA biological aspect of ancestor; IEA electronic annotation

Genes annotated directly (1):
- ANIA_01188 (U2 snRNP complex subunit CUS2): part of, IBA; IEA

Genes annotated directly: part of, IBA (8):
cwc25, cwc26, ANIA_05098, cwc24, ANIA_01350, ANIA_10484, ANIA_06826, cwc22

Genes annotated directly: part of, IEA (7):
ANIA_00133, ANIA_04721, ANIA_05535, ANIA_07014, ANIA_07290, ANIA_08001, isy1

Further genes annotated to more specific terms (30):
ANIA_06142, ANIA_01776, AN1951, ANIA_01802, ANIA_02420, bbp, slt11, ANIA_01408, ANIA_01249, ANIA_06735, ANIA_00632, ANIA_02007, ANIA_00767, ANIA_01635, ANIA_02105, ANIA_10561, syf1, ANIA_06906, ANIA_05530, ANIA_10211, ANIA_06903, cwc2, ANIA_09362, ANIA_06681, ANIA_05578,
ANIA_01758, clf1, ANIA_01495, ANIA_04760, ANIA_05827
